Organism: Rattus norvegicus
Source: miEAA, miRWalk GO mature

microRNAs (5):
rno-miR-15b-5p, rno-miR-290, rno-miR-1-3p, rno-miR-208a-3p, rno-miR-16-5p

microRNA set: GO0009636 response to toxin
